NCK1 (Homo sapiens): relations recorded in curated interaction databases

NCK1 interacts with AATK (IntAct/BioGRID) [PMID 35384245]; ABCF1 (IntAct/BioGRID) [PMID 31980649]; ABCG5 (IntAct) [PMID 17474147]; ABI1 (IntAct/BioGRID/HPRD) [PMID 11418237, 11557983, 33961781]; ABI2 (BioGRID) [PMID 26871637, 33961781]; ABL1 (IntAct/BioGRID/HPRD) [PMID 7926767, 10372803, 10967110, 11494134, 17474147]; ABL2 (IntAct/BioGRID) [PMID 17474147, 25241761, 33961781]; ACAP1 (IntAct) [PMID 17474147]; ADAM10 (IntAct) [PMID 25036101]; ADAM15 (IntAct/BioGRID/HPRD) [PMID 16374509, 18296648]; ADAM19 (IntAct) [PMID 25825872]; ADGRL2 (BioGRID) [PMID 21988832]; ADIPOR2 (IntAct/BioGRID) [PMID 26186194, 28514442]; AFF2 (IntAct) [PMID 17474147]; AGER (IntAct) [PMID 17474147]; AIRE (IntAct) [PMID 17474147]; AKAP6 (IntAct) [PMID 17474147]; ALK (IntAct/BioGRID) [PMID 35384245]; ANK2 (IntAct) [PMID 17474147]; APBB2 (BioGRID) [PMID 26496610]; APOL5 (IntAct) [PMID 17474147]; ARAP1 (BioGRID) [PMID 33961781]; ARHGAP21 (BioGRID) [PMID 35271311]; ARHGAP32 (BIND/BioGRID/HPRD) [PMID 12819203]; ARHGEF11 (IntAct) [PMID 17474147].
NCK1 interacts with ARHGEF2 (BioGRID) [PMID 29089450]; ARHGEF6 (BioGRID) [PMID 33961781]; ARHGEF7 (IntAct/BioGRID/HPRD) [PMID 10330411, 31980649, 33961781]; ASAP1 (IntAct) [PMID 16636290, 17474147]; ASAP2 (IntAct/BioGRID) [PMID 17474147, 33961781]; ASB16 (IntAct) [PMID 17474147]; ASXL1 (IntAct) [PMID 17474147]; ATP2A3 (IntAct) [PMID 17474147]; BAIAP2 (BioGRID) [PMID 33961781]; BAZ1B (BioGRID) [PMID 35271311]; BAZ2A (IntAct) [PMID 17474147]; BCAR1 (BioGRID/HPRD) [PMID 12135674, 22974441]; BICRA (IntAct) [PMID 17474147]; BLNK (IntAct/BioGRID/HPRD) [PMID 9697839, 11487585, 25241761]; BRCA1 (IntAct) [PMID 17474147]; BRD4 (IntAct) [PMID 17474147]; BRK1 (BioGRID/HPRD) [PMID 8605018, 33961781]; BRPF3 (IntAct) [PMID 17474147]; C6 (IntAct) [PMID 17474147]; CANX (IntAct/BioGRID) [PMID 29568061]; CASKIN2 (BioGRID) [PMID 33961781]; CAST (IntAct) [PMID 17474147]; CAV2 (BioGRID/HPRD) [PMID 12091389, 15504032]; CBL (IntAct/BioGRID/HPRD) [PMID 7517397, 9851874, 10204582, 10372803, 10829062, 10967110 and 4 more]; CBLB (IntAct/HPRD) [PMID 16503409, 25218436].
NCK1 interacts with CCDC6 (BioGRID) [PMID 35384245]; CCKBR (IntAct) [PMID 17474147]; CCR10 (IntAct) [PMID 17474147]; CD247 (IntAct) [PMID 18320063]; CD3E (IntAct/BioGRID/HPRD) [PMID 12110186, 17617578, 18955169]; CDC27 (IntAct) [PMID 17474147]; CDH1 (BioGRID) [PMID 25468996]; CELSR2 (IntAct) [PMID 17474147]; CELSR3 (IntAct) [PMID 17474147]; CEP170 (IntAct/BioGRID) [PMID 26638075]; CFTR (IntAct) [PMID 36012204]; CHAF1A (IntAct) [PMID 17474147]; CHN1 (IntAct/BioGRID) [PMID 32203420, 33961781]; CHN2 (IntAct/BioGRID) [PMID 32203420, 32296183]; CHRD (IntAct) [PMID 17474147]; CKAP5 (IntAct) [PMID 17474147]; CLINT1 (IntAct/BioGRID) [PMID 26496610]; CNTFR (IntAct) [PMID 17474147]; CNTNAP1 (IntAct) [PMID 17474147]; CPNE5 (IntAct/BioGRID) [PMID 28514442, 33961781]; CRK (HPRD) [PMID 9837978]; CSDE1 (IntAct) [PMID 17474147]; CSMD2 (IntAct) [PMID 17474147]; CSNK1G2 (HPRD) [PMID 9006905]; CYFIP1 (BioGRID) [PMID 33961781].
NCK1 interacts with CYFIP2 (BioGRID/HPRD) [PMID 8605018, 33961781]; CYP4F2 (IntAct) [PMID 17474147]; DAB1 (BioGRID) [PMID 14517291]; DAB2 (IntAct) [PMID 17474147]; DAG1 (IntAct/BioGRID) [PMID 11724572, 17474147]; DCAF15 (BioGRID) [PMID 31452512]; DCC (BioGRID/HPRD) [PMID 12149262]; DDR1 (IntAct) [PMID 22057045]; DDX39A (BioGRID) [PMID 32393512]; DLG5 (BioGRID) [PMID 33961781]; DLGAP1 (IntAct) [PMID 17474147]; DLGAP2 (IntAct) [PMID 17474147]; DLGAP3 (IntAct) [PMID 17474147]; DLGAP4 (IntAct/BioGRID) [PMID 17474147, 32296183]; DLL1 (BioGRID) [PMID 33961781]; DLX4 (IntAct) [PMID 17474147]; DNM1 (IntAct/BioGRID/HPRD) [PMID 10206341, 11557983]; DNM2 (BIND) [PMID 15696170]; DOCK1 (IntAct) [PMID 17474147]; DOCK3 (IntAct) [PMID 17474147]; DOK1 (BioGRID/HPRD) [PMID 11551902, 12087092, 22974441]; DOK2 (IntAct/BioGRID/HPRD) [PMID 10428862, 10508618, 11689432]; DRD3 (BIND/HPRD) [PMID 9843378]; DRD4 (BIND/BioGRID/HPRD) [PMID 9843378]; DROSHA (IntAct/BioGRID) [PMID 17474147, 26496610].
NCK1 interacts with DSCAM (IntAct) [PMID 35914814]; DSG1 (IntAct/BioGRID) [PMID 31980649]; DSP (IntAct/BioGRID) [PMID 31980649]; DTNBP1 (IntAct) [PMID 17474147]; DUSP12 (BioGRID) [PMID 27432908]; DUSP15 (IntAct) [PMID 17474147]; ECT2 (IntAct) [PMID 17474147]; EFS (IntAct/BioGRID) [PMID 17474147, 26871637]; EGFR (IntAct/BioGRID/HPRD) [PMID 1333047, 8662998, 9362449, 9843575, 10026169, 16273093 and 4 more]; EHMT2 (IntAct) [PMID 17474147]; EIF2AK2 (BioGRID) [PMID 18835251]; EIF2B2 (HPRD) [PMID 11959995]; EIF2S2 (BioGRID/HPRD) [PMID 11959995]; ELK3 (IntAct) [PMID 17474147]; EPHA5 (IntAct/BioGRID) [PMID 35384245]; EPHB1 (IntAct/BioGRID/HPRD) [PMID 9430661]; EPHB2 (HPRD) [PMID 9233798]; EPHB6 (IntAct/BioGRID) [PMID 35384245]; EPS15 (IntAct) [PMID 17474147]; EPX (IntAct) [PMID 17474147]; ERBB2 (IntAct/BioGRID) [PMID 22973453, 35384245]; ERBB3 (IntAct/BioGRID) [PMID 16273093, 22973453]; ERBB4 (BioGRID) [PMID 16729043, 22973453]; F2RL2 (IntAct) [PMID 17474147]; FAM110A (IntAct) [PMID 17474147].
NCK1 interacts with FAM217B (IntAct/BioGRID) [PMID 26186194, 28514442]; FAM83H (BioGRID) [PMID 33961781]; FANCA (IntAct) [PMID 17474147]; FASLG (IntAct/DIP/BioGRID/HPRD) [PMID 11741599, 16595635, 19807924, 26871637]; FCGR2B (IntAct) [PMID 17474147]; FCGR2C (IntAct) [PMID 17474147]; FCHO1 (BioGRID) [PMID 26871637]; FGFR1 (IntAct/BioGRID) [PMID 22974441, 35384245]; FGFR4 (IntAct/BioGRID) [PMID 35384245]; FLNB (IntAct) [PMID 17474147]; FLNC (IntAct) [PMID 17474147]; FLT1 (BIND/HPRD) [PMID 9600074]; FLT3 (HPRD) [PMID 10409713]; FLT4 (IntAct/BioGRID) [PMID 35384245]; FMR1 (BioGRID) [PMID 26344197]; FOXH1 (IntAct) [PMID 17474147]; FRS2 (HPRD) [PMID 12154000]; FYB1 (IntAct/HPRD) [PMID 10747096, 17474147, 22074159]; FYN (IntAct) [PMID 16966330]; GAB1 (IntAct/BioGRID) [PMID 24728074]; GAB2 (BioGRID) [PMID 10391903]; GABBR1 (IntAct) [PMID 17474147]; GAD1 (IntAct) [PMID 17474147]; GHR (IntAct/BioGRID) [PMID 17474147, 25241761]; GIT1 (IntAct/BioGRID) [PMID 31980649, 33961781].
NCK1 interacts with GIT2 (IntAct/BioGRID) [PMID 31980649, 33961781]; GMPPA (BioGRID) [PMID 26871637]; GNS (IntAct) [PMID 17474147]; GPR45 (IntAct) [PMID 17474147]; GRB2 (BioGRID) [PMID 22267732]; GSTZ1 (IntAct) [PMID 17474147]; GUCY2F (BioGRID) [PMID 9153227]; H1-0 (BioGRID) [PMID 35271311]; H1-10 (BioGRID) [PMID 35271311]; H1-3 (BioGRID) [PMID 35271311]; H1-4 (IntAct) [PMID 17474147]; H2AC14 (BioGRID) [PMID 35271311]; H2AC18 (BioGRID) [PMID 35271311]; H2AC19 (BioGRID) [PMID 35271311]; H2AZ1 (BioGRID) [PMID 35271311]; H2BC26 (BioGRID) [PMID 35271311]; H2BC5 (BioGRID) [PMID 35271311]; H3C13 (BioGRID) [PMID 35271311]; H3C14 (BioGRID) [PMID 35271311]; H3C15 (BioGRID) [PMID 35271311]; H4C1 (BioGRID) [PMID 35271311]; H4C11 (BioGRID) [PMID 35271311]; H4C12 (BioGRID) [PMID 35271311]; H4C13 (BioGRID) [PMID 35271311]; H4C14 (BioGRID) [PMID 35271311].
NCK1 interacts with H4C15 (BioGRID) [PMID 35271311]; H4C16 (BioGRID) [PMID 35271311]; H4C2 (BioGRID) [PMID 35271311]; H4C3 (BioGRID) [PMID 35271311]; H4C4 (BioGRID) [PMID 35271311]; H4C5 (BioGRID) [PMID 35271311]; H4C6 (BioGRID) [PMID 35271311]; H4C8 (BioGRID) [PMID 35271311]; H4C9 (BioGRID) [PMID 35271311]; HEATR3 (IntAct/BioGRID) [PMID 26496610]; HNF4A (BIND) [PMID 14988562]; HNRNPH1 (BioGRID) [PMID 26760575]; HNRNPR (IntAct) [PMID 17474147]; HOMEZ (BioGRID) [PMID 26871637]; HOXB3 (IntAct) [PMID 12074588]; HOXC8 (IntAct) [PMID 17474147]; HSPA5 (BioGRID) [PMID 15908432]; ID4 (IntAct) [PMID 17474147]; IGF1R (IntAct/BioGRID) [PMID 35384245]; IL3RA (IntAct) [PMID 17474147]; INPP5D (BioGRID) [PMID 22267732]; ISG20L2 (IntAct) [PMID 17474147]; IVNS1ABP (IntAct/BioGRID) [PMID 31980649]; JAK2 (IntAct) [PMID 17474147]; JUP (IntAct/BioGRID) [PMID 31980649].
NCK1 interacts with KDR (IntAct/BioGRID/HPRD) [PMID 9405464, 12214271, 16966330]; KHDRBS1 (IntAct/BioGRID/HPRD) [PMID 9010224, 9362449, 22745667, 31413325]; KIF13A (IntAct) [PMID 17474147]; KIF22 (BioGRID) [PMID 35271311]; KIFC2 (IntAct) [PMID 17474147]; KIT (IntAct/BioGRID) [PMID 24728074]; KMT2B (IntAct) [PMID 17474147]; LAD1 (BioGRID) [PMID 33961781]; LCP2 (BIND/IntAct/BioGRID/HPRD) [PMID 9846482, 10229072, 10747096, 15388330, 15558067, 15668918 and 5 more]; LRFN4 (IntAct/BioGRID) [PMID 22677168, 28514442, 33961781]; LRRC3 (IntAct) [PMID 17474147]; MAP4 (IntAct) [PMID 17474147]; MAP4K1 (IntAct/BioGRID/HPRD) [PMID 9346925, 9891069, 11279207, 17474147, 22974441, 32640226]; MAP4K3 (IntAct) [PMID 17474147]; MAP4K4 (BioGRID/HPRD) [PMID 9135144, 32640226]; MAP4K5 (IntAct) [PMID 17474147]; MBP (IntAct/BioGRID) [PMID 31980649]; MED14 (IntAct) [PMID 17474147]; MEPE (IntAct) [PMID 17474147]; MET (IntAct/BioGRID) [PMID 24728074]; MINK1 (BIND/BioGRID/HPRD) [PMID 15469942, 33961781]; MYLK (IntAct) [PMID 17474147]; MYRIP (IntAct) [PMID 17474147]; NCK2 (IntAct/BioGRID) [PMID 26186194, 28514442, 31980649, 33961781]; NCKAP1 (BioGRID/HPRD) [PMID 11418237, 33961781].
NCK1 interacts with NCKAP5 (IntAct/BioGRID/HPRD) [PMID 9344857, 17474147, 33961781]; NCKIPSD (IntAct/BioGRID/HPRD) [PMID 11278500, 28514442, 33961781]; NEDD9 (BioGRID/HPRD) [PMID 8879209, 10808124]; NEK8 (IntAct) [PMID 17474147]; NELFB (IntAct) [PMID 17474147]; NFASC (IntAct) [PMID 17474147]; NHSL1 (BioGRID) [PMID 33961781]; NHSL2 (IntAct/BioGRID) [PMID 32296183, 33961781]; NHSL3 (BioGRID) [PMID 21988832, 33961781]; NKX2-1 (IntAct) [PMID 17474147]; NOTCH3 (IntAct) [PMID 17474147]; NPHS1 (IntAct/HPRD) [PMID 16525419]; NPVF (IntAct) [PMID 17474147]; NR5A1 (IntAct) [PMID 17474147]; NSD2 (BioGRID) [PMID 35271311]; NTRK1 (IntAct/BioGRID) [PMID 35384245]; NTRK2 (IntAct/BioGRID/HPRD) [PMID 12074588, 35384245]; NTRK3 (IntAct/BioGRID) [PMID 35384245]; NUMA1 (BioGRID) [PMID 35271311]; NUTM2F (BioGRID) [PMID 26871637]; NXPH3 (IntAct) [PMID 17474147]; OLIG1 (IntAct/BioGRID) [PMID 25814554]; OXT (IntAct) [PMID 17474147]; P2RX7 (IntAct) [PMID 17474147]; P4HB (IntAct/BioGRID) [PMID 31980649].
NCK1 interacts with PAK1 (BIND/BioGRID/HPRD) [PMID 8824201, 9755165, 9846482, 9851874, 10026169, 10330411 and 6 more]; PAK2 (IntAct/BioGRID/HPRD) [PMID 11160719, 16374509, 32296183, 33961781]; PAK3 (HPRD) [PMID 11278553]; PALM2AKAP2 (IntAct) [PMID 17474147]; PAPSS1 (IntAct/BioGRID) [PMID 26496610]; PARP1 (BioGRID) [PMID 35271311]; PAX3 (IntAct) [PMID 17474147]; PAX7 (IntAct) [PMID 17474147]; PCM1 (BioGRID) [PMID 35384245]; PDGFRB (BIND/IntAct/BioGRID/HPRD) [PMID 1333047, 7692233, 8890167, 9362449, 10026169]; PDIA2 (IntAct) [PMID 17474147]; PFN1 (BioGRID) [PMID 9694849]; PHACTR2 (IntAct) [PMID 17474147]; PHC2 (BioGRID) [PMID 21988832]; PHIP (BioGRID) [PMID 35271311]; PIK3AP1 (IntAct/BioGRID) [PMID 32296183, 33961781]; PIK3C2B (IntAct) [PMID 17474147]; PIK3CD (IntAct) [PMID 17474147]; PIK3R1 (BioGRID) [PMID 11418612]; PIK3R3 (IntAct/BioGRID) [PMID 25814554]; PKN2 (BioGRID/HPRD) [PMID 8910519, 10026169]; PLCG1 (HPRD) [PMID 9314836]; PNMA2 (IntAct) [PMID 17474147]; POLR1B (IntAct) [PMID 17474147]; PRICKLE3 (IntAct) [PMID 17474147].
NCK1 interacts with PRPS1 (IntAct/BioGRID) [PMID 31980649]; PRPS2 (BioGRID) [PMID 31980649, 33961781]; PRPSAP1 (IntAct/BioGRID) [PMID 31980649]; PRPSAP2 (IntAct/BioGRID) [PMID 31980649]; PRX (IntAct) [PMID 17474147]; PTK2 (BioGRID) [PMID 8879209, 11950595]; PTPN12 (BioGRID) [PMID 28675297]; PTPN4 (IntAct) [PMID 17474147]; PXN (BioGRID/HPRD) [PMID 10330411]; RAB11A (BioGRID) [PMID 37232246]; RAB25 (BioGRID) [PMID 37232246]; RAC1 (HPRD) [PMID 10766742]; RAD50 (BioGRID) [PMID 35271311]; RAD54L (IntAct/BioGRID) [PMID 26496610]; RAG1 (IntAct) [PMID 17474147]; RALGPS1 (BioGRID) [PMID 10747847]; RAPGEF1 (IntAct) [PMID 17474147]; RAPGEF5 (BioGRID) [PMID 8561895]; RASA1 (IntAct/BioGRID/HPRD) [PMID 9233798, 10508618, 21664272]; RET (IntAct/BioGRID) [PMID 35384245]; RHOU (BIND/IntAct/BioGRID/HPRD) [PMID 15556869, 31871319]; RHOV (BioGRID) [PMID 31871319]; RIMS1 (IntAct) [PMID 17474147]; RIMS2 (IntAct) [PMID 17474147]; RIN3 (IntAct) [PMID 17474147, 31413325].
NCK1 interacts with RNGTT (IntAct/DIP) [PMID 25137142]; ROR2 (IntAct/BioGRID) [PMID 35384245]; RP1L1 (IntAct) [PMID 17474147]; RPL10A (IntAct/BioGRID) [PMID 31980649]; RPL12 (IntAct/BioGRID) [PMID 31980649]; RPL13 (IntAct) [PMID 17474147]; RPL30 (IntAct/BioGRID) [PMID 31980649]; RPL35A (IntAct/BioGRID) [PMID 31980649]; RPL6 (IntAct/BioGRID) [PMID 31980649]; RPLP0 (IntAct/BioGRID) [PMID 31980649]; RPLP0P6 (IntAct/BioGRID) [PMID 31980649]; RPP38 (IntAct) [PMID 17474147]; RPS27A (BioGRID) [PMID 21900206, 35271311]; RRAS (IntAct/BioGRID/HPRD) [PMID 10671570, 17474147]; RTEL1 (IntAct/BioGRID) [PMID 26496610]; RYR1 (IntAct) [PMID 17474147]; SASH1 (IntAct) [PMID 17474147]; SCARF2 (IntAct) [PMID 17474147]; SELENON (IntAct) [PMID 17474147]; SEMA6A (BioGRID) [PMID 33961781]; SEMA7A (IntAct) [PMID 17474147]; SF3B4 (IntAct) [PMID 17474147]; SH2D1A (IntAct/BioGRID) [PMID 25814554]; SH3PXD2B (BioGRID) [PMID 33961781]; SHANK2 (IntAct) [PMID 17474147].
NCK1 interacts with SHANK3 (IntAct/BioGRID) [PMID 17474147, 21988832]; SHROOM2 (IntAct) [PMID 17474147]; SLC22A3 (IntAct) [PMID 17474147]; SLC23A1 (IntAct) [PMID 17474147]; SLC24A1 (IntAct) [PMID 17474147]; SMARCA1 (BioGRID) [PMID 35271311]; SMARCA5 (BioGRID) [PMID 35271311]; SNX12 (IntAct) [PMID 17474147]; SNX17 (IntAct) [PMID 17474147]; SNX3 (IntAct) [PMID 17474147]; SNX7 (IntAct) [PMID 17474147]; SNX8 (IntAct) [PMID 17474147]; SOCS1 (BIND/BioGRID/HPRD) [PMID 10022833, 29991678]; SOCS7 (BioGRID/HPRD) [PMID 9344857, 33961781]; SORBS2 (HPRD) [PMID 15784622]; SORBS3 (BioGRID) [PMID 26871637]; SOS1 (BIND/IntAct/BioGRID/HPRD) [PMID 7862111, 8810325, 10026169, 10206341, 17474147, 32203420 and 1 more]; SOS2 (IntAct/BioGRID) [PMID 17474147, 33961781]; SP1 (IntAct) [PMID 17474147]; SPEN (IntAct) [PMID 17474147]; STK38 (IntAct/BioGRID) [PMID 31980649]; SUV39H2 (IntAct) [PMID 17474147]; SYK (BioGRID) [PMID 22267732]; SYNJ1 (IntAct) [PMID 16137687]; SYNJ2 (IntAct/HPRD) [PMID 10805734, 17474147].
NCK1 interacts with SYNPO (BioGRID) [PMID 24287595]; TBK1 (BioGRID/HPRD) [PMID 7706279]; TGDS (IntAct) [PMID 17474147]; TGOLN2 (IntAct) [PMID 17474147]; TLR9 (IntAct) [PMID 17474147]; TMPO (IntAct) [PMID 17474147]; TNIK (IntAct/BioGRID/HPRD) [PMID 10521462, 17474147, 32640226, 33961781]; TNK2 (IntAct/BioGRID/HPRD) [PMID 11278436, 16137687, 21309750, 26496610, 33961781]; TOP2A (BioGRID) [PMID 35271311]; TPSAB1 (IntAct) [PMID 17474147]; TPSB2 (IntAct) [PMID 17474147]; TPX2 (IntAct) [PMID 17474147]; TRAIP (IntAct) [PMID 17474147]; TRIM14 (IntAct/BioGRID) [PMID 26496610]; TRIM39 (IntAct) [PMID 17474147]; TRRAP (IntAct/BioGRID) [PMID 26496610]; TTC28 (BioGRID) [PMID 33961781]; TUBA1A (IntAct/BioGRID) [PMID 17868192]; TULP1 (IntAct) [PMID 17474147]; UBA52 (IntAct/BioGRID) [PMID 21900206]; UBASH3B (BioGRID) [PMID 22267732]; UBB (BioGRID) [PMID 21900206]; UBC (BioGRID) [PMID 21900206]; UBR4 (IntAct/BioGRID) [PMID 26496610]; URB1 (IntAct) [PMID 17474147].
NCK1 interacts with UXT (IntAct/BioGRID) [PMID 26496610]; VPS13A (IntAct) [PMID 17474147]; WAS (BIND/IntAct/DIP/BioGRID/HPRD) [PMID 7565724, 10747096, 12135674, 15558067, 24287595]; WASF1 (BioGRID/HPRD) [PMID 8605018, 33961781]; WASF2 (BioGRID) [PMID 33961781]; WASL (IntAct/DIP/BioGRID/HPRD) [PMID 11340081, 16595635, 17474147, 26496610, 26871637, 33961781]; WIPF1 (IntAct/DIP/BioGRID/HPRD) [PMID 9694849, 10878810, 12620186, 26496610, 33961781]; WIPF2 (IntAct/BioGRID) [PMID 26496610, 33961781]; WIPF3 (BioGRID) [PMID 33961781].